Pathway: Regulation of Expression and Function of Type II Classical Cadherins
Species: Rattus norvegicus
Database: Reactome, Enrichment Map gene sets
Identifier: 10187123
Note: members projected from human orthologs

Genes (10):
- Adam19 (ADAM metallopeptidase domain 19)
- Adam33 (ADAM metallopeptidase domain 33)
- Amot (angiomotin)
- Angptl4 (angiopoietin-like 4)
- Cdh11 (cadherin 11)
- Ctnnb1 (catenin beta 1)
- Ctnnd1 (catenin delta 1)
- Jup (junction plakoglobin)
- Sp1 (Sp1 transcription factor)
- Zeb2 (zinc finger E-box binding homeobox 2)
